Organism: Homo sapiens
Source: miEAA, NPInter mature

microRNAs (9):
hsa-miR-1539, hsa-miR-196b-3p, hsa-miR-301a-3p, hsa-miR-34a-3p, hsa-miR-34b-3p, hsa-miR-3937, hsa-miR-449c-5p, hsa-miR-4707-3p, hsa-miR-4769-3p

microRNA set: RP1-170O19.21
